Organism: Bos taurus
Source: Gene Ontology annotations
Aspect: biological process
Evidence codes: IBA biological aspect of ancestor

Genes annotated directly (2):
- SLC17A7 (solute carrier family 17 member 7): involved in, IBA
- SLC17A6 (solute carrier family 17 member 6): involved in, IBA

Further genes annotated to more specific terms (152):
VANGL2, CAMK2B, SLITRK2, PLPPR4, SYNDIG1, NEGR1, KIF5B, CDK5R1, NEUROD2, TUBB, SRGAP1, IL1RAP, AGO2, LRRC4B, APOE, UBE3B, ABHD17C, CARMIL3, HOMER1, PLXNC1, PPP1R9B, EIF4G1, SNCA, SLITRK3, RELN,
NRN1, OPCML, FGF7, CAMK1, LHFPL4, PRICKLE1, S1PR2, NGEF, SRGAP3, NEFL, LIN7C, HTR4, DACT1, PTPRO, OGT, SLITRK6, CRMP1, CNTNAP1, NTNG2, CYFIP2, CDK5, CDC20, DHX36, NTN1, DVL1,
ABHD17A, MAP1B, DAG1, SRGAP2, ABHD17B, NECTIN3, ARHGEF15, CAPRIN1, CLSTN3, SEMA7A, DAB2IP, MARK1, ABL1, IGSF9, KCNK13, NEDD4, RAC1, GHRL, ICAM5, TUBA1A, LRFN4, CNTNAP4, MEF2C, PRMT8, SLITRK1,
LRP4, CBLN1, SRCIN1, CACNA2D3, EFNA1, ROCK1, ASIC2, VPS35, RHOB, SLITRK5, LRFN2, DCX, DOCK10, PTPRS, RTN4, EPHA7, SEMA4A, SRPX2, SEMA4D, ZDHHC17, LRRK2, ADGRB3, PDXP, RHOA, EGLN1,
WNT5A, GRID2, NTM, VSTM5, ADAM10, CTTNBP2, FGF22, FYN, GPR158, GPC4, EPHA4, NRP2, LOC112445824, CCDC141, PTK2B, PTPN13, SLITRK4, LRFN5, LIN7B, CRTAC1, CRIPT, ANAPC2, LIN7A, ARHGAP44, SIPA1L1,
GNA13, NAE1, SETD5, CASKIN1, AKT1, YWHAZ, CYFIP1, IL1RAPL2, MDGA1, C1QL2, PDZD11, EFNA5, PAFAH1B1, EPHB2, CAPRIN2, DLG5, RAP2A, IGLON5, CLN3, SDC2, DLGAP4, EPHB1, CUX2, KLK8, SARM1,
SPARC, LRRTM3

GO term: regulation of synapse structure or activity
Any process that modulates the physical form or the activity of a synapse, the junction between a neuron and a target (neuron, muscle, or secretory cell).
Identifier: GO:0050803
Parent terms: is a regulation of biological quality
Child terms with annotated genes: regulation of synapse organization (151); regulation of synaptic activity (1)
